Organism: Homo sapiens
Source: miEAA, miRPathDB GO Biological process mature

microRNAs (2):
hsa-miR-146a-5p, hsa-miR-487b-3p

microRNA set: negative regulation of chemotaxis
